Gene list: GOBP_MITOCHONDRIAL_RNA_METABOLIC_PROCESS
Species: Mus musculus
Database: MSigDB 2026.2.Mm, GO biological process
Description: mitochondrial RNA metabolic process
Exact source: GO:0000959

Members (62):
Supv3l1 Mettl4 Gtpbp3 Kat8 Tfb2m Mterf3 Pnpt1 Fastkd2 Angel1 Kansl3 Fastk Yars2 Mtpap Trmt5 Kansl1 Trmt10c Fastkd3 Wars2 Grsf1 Aars2 Foxo3 Mterf1a Rpusd4 Twnk Ears2
Trmu Pde12 Thap11 Tbrg4 Angel2 Rexo2 Tefm Mterf1b Fastkd5 Sars2 Polrmt Mterf2 Prkaa1 Tfam Slc25a33 Tfb1m Dars2 Mtres1 Trub2 Mettl8 Elac2 Slirp Cdk5rap1 Nsun4 Sirt3
Trnt1 Ptcd1 Fastkd1 Mrpl12 Lrpprc Trit1 C1qbp Myg1 Gars1 Mto1 Prorp Hsd17b10
